# hyalurononglucosaminidase activity

Organism: Gallus gallus
Source: Gene Ontology annotations
Aspect: molecular function
Evidence codes: IBA biological aspect of ancestor; IEA electronic annotation

Catalysis of the random hydrolysis of (1->4) linkages between N-acetyl-beta-D-glucosamine and D-glucuronate residues in hyaluronate.

Genes annotated directly (1):
- SPAM1 (sperm adhesion molecule 1): enables, IEA; IBA

Genes annotated directly: enables, IEA (8):
A0A8V0X329, CEMIP, CEMIP2, HYAL1, HYAL2, HYAL3, HYAL6, LOC415478

Identifier: GO:0004415
Synonyms: hyaluronoglucosaminidase activity
Parent terms: is a hexosaminidase activity
